# positive regulation of dendritic cell cytokine production (GO:0002732)

Organism: Mus musculus
Source: miEAA, GO Annotations indirect mature

microRNAs (5):
mmu-miR-124-3p, mmu-miR-149-5p, mmu-miR-193b-3p, mmu-miR-221-3p, mmu-miR-222-3p
